Gene list: C2BBE1
Species: Homo sapiens
Database: Harmonizome dataset COSMIC Cell Line Gene Mutation Profiles
Description: The C2BBe1 (brush border expressing) cell line was cloned in 1988 from the Caco-2 cell line by limiting dilution. (BRENDA Tissue and Enzyme Source Ontology, BTO_0005156)
Set type: cell line
Association: gene-cell line associations by mutation of gene in cell line
Measurement: gene mutation by data aggregation

Genes (422):
AASS, ABCA13, ABCA9, ABCC3, ABCC4, ABCG2, ACSL3, ADAM11, ADAMTS17, ADAMTS20, ADAMTS8, ADCY10, ADCY2, AKAP12, AKAP3, AMBP, ANAPC1, ANKHD1, ANKHD1-EIF4EBP3, ANKMY1, ANKRD35, ANLN, ANO4, APC, APCDD1,
APOBR, AQP5, ARHGAP25, ARHGEF40, ASCC2, ASPM, ATF6, ATG2B, BACE1, BCL6B, BLK, BOD1L1, C1R, CABS1, CAMKMT, CAPN2, CAPZA3, CATSPERG, CAVIN1, CCDC141, CCDC42, CCNL2, CD244, CD47, CDC42BPA,
CDCA7, CDCP1, CDH24, CDHR2, CDS2, CEP63, CERS5, CFAP251, CHD6, CIT, CLASP1, CLCNKB, CLIC2, CLOCK, CMTR1, COBL, COL1A2, COL4A1, COL6A3, COPS2, COXFA4L2, CPLX2, CRB2, CRHR1, CRHR2,
CSMD2, CSTF2T, CTNNB1, CUL1, CYP4F11, DACT3, DCHS2, DCLK1, DDX10, DDX18, DGCR2, DHRS4, DHX37, DIP2B, DLGAP1, DNAH10, DNAH7, DNAH9, DNM1, DNMBP, DOCK4, DPP10, DPP4, DPYSL4, DRG2,
DSC3, DST, DZIP1L, EBF1, EBF3, EFCAB5, EIF4G1, ENTREP2, EPB41L1, EPC2, EPHA3, EPHA7, EPM2AIP1, EPS8, ERAL1, ERBB3, ERCC1, ERCC8, ERG, EXOC3L1, EXOSC8, F11, FBXO24, FBXO34, FMNL3,
FOXD4, FRG2C, FYCO1, FZD6, GABPA, GATA2, GDPD3, GHDC, GIPC3, GLG1, GOLGB1, GON4L, GPAM, GPR137B, GPR83, GRAMD1A, GRAMD1B, GRIP2, GUK1, H2BC4, HDAC9, HDX, HEG1, HERC2, HJV,
HMCN1, HRH2, HYDIN, IFNGR2, IL17RD, IL7R, IMPG1, INMT, IPMK, IPO5, ITGAV, ITGBL1, ITIH1, ITIH5, ITPR1, JAK1, KARS1, KCMF1, KCNS3, KCNT2, KCTD19, KEL, KIAA1549, KIF18A, KIRREL1,
KMT2C, KMT2E, KRT15, KRT33A, KRT71, KRT74, KRT83, LGI4, LMO3, LNX2, LPA, LRP1, LRP1B, LRRTM3, LZTS1, MACC1, MAL, MAP2, MARCO, MARS2, MCF2L, MCM10, MED12L, MED26, MEF2D,
METTL25B, MGA, MGAM, MIS18BP1, MKLN1, MLPH, MMUT, MRPS9, MST1, MTOR, MUC16, MUC2, MUC4, MUC5AC, MUC5B, MYH7B, MYO16, MYOM2, MYORG, MYOZ1, MYT1L, NABP2, NAGK, NARF, NCOR1,
NELL1, NES, NETO2, NFASC, NFATC4, NFE2, NISCH, NLE1, NOP16, NOS3, NPEPPS, NPY2R, NR4A1, NR6A1, NRXN1, NSA2, NSD2, NSMAF, NSUN2, NUMA1, NUP214, NUP58, NXPE2, OAS1, OGFR,
OPN5, OR10A7, OR10H4, OR13D1, OR1L6, OR2T8, OR4C5, OR52B6, OR52H1, OR5M8, OR8K3, OS9, P2RY12, PABPC1L, PAPPA, PARN, PARP12, PCBP4, PCDH15, PCDH17, PCDHB15, PCDHB18P, PCDHB3, PCGF3, PCM1,
PDPR, PDXDC2P-NPIPB14P, PDZD2, PEDS1, PEDS1-UBE2V1, PELP1, PHC3, PIEZO1, PKD1, PLA2G4E, PLEKHM1, PLTP, PLXNA2, PNPLA3, POM121L4P, PPFIBP1, PPP1R16B, PPP1R26, PPRC1, PRAME, PRB4, PRPF40B, PRR11, PRRC2A, PRRC2C,
PRSS50, PSAP, PSG9, PTH2R, PXDNL, RAB40AL, RAD51AP2, RAI1, RAPGEF5, RBBP5, RBM34, RBP3, RCAN1, RCBTB2, RECQL5, RERE, RFX7, RHBDD2, RNF111, RNF113A, RNF220, ROBO3, ROS1, RPGRIP1, SARDH,
SCARA3, SCFD1, SEC31B, SENP7, SERPINA2, SIPA1L3, SIRT6, SLC17A5, SLC20A2, SLC25A23, SLC27A3, SLC2A8, SLC35F5, SLC44A5, SLC4A10, SLC5A11, SLC9C2, SLCO1A2, SMAD4, SMARCAD1, SNRNP48, SNX15, SOX30, SPAG5, SPEF2,
SPHKAP, SPPL2C, SRMS, STEAP4, STON2, STOX2, STX17, STYXL1, SUFU, SYNM, TAS2R14, TBC1D10B, TCF3, TECTA, TGFB3, THUMPD2, TJP3, TLR9, TMEM117, TMEM145, TMEM165, TMPRSS11D, TOX4, TP53, TPH2,
TRAT1, TRIM46, TRPA1, TRPV1, TRPV4, TSHZ3, TSPAN2, TTN, UACA, UGT3A2, UPF1, USP20, USP34, USP37, VAV1, VDR, VIP, WDR24, WDR3, WDR38, WDR87, WNT3, XIRP2, XKR6, XYLT1,
YWHAB, ZC3H11A, ZDBF2, ZFHX3, ZFP62, ZFYVE26, ZHX3, ZNF341, ZNF425, ZNF568, ZNF600, ZNF629, ZNF641, ZNF664, ZNF668, ZNF709, ZNF740, ZNF813, ZSCAN18, ZSCAN4, ZSCAN5DP, ZYG11A
